Cystine/glutamate transporter (SLC7A11)
Therapeutic Target Database, clinical trial target

Gene: SLC7A11
Synonyms: XCT; X(c)-cystine transporter; X(c)- plasma membrane cystine transporter; Solute carrier family 7 member 11; Calcium channel blocker resistance protein CCBR1; Amino acid transport system xc-; Amino acid transport system XCT
Class: Amino acid-polyamine-organocation
Function: Sodium-independent, high-affinity exchange of anionic amino acids with high specificity for anionic form of cystine and glutamate.

Drugs by highest clinical status
Phase 2: SXC-2023
